Organism: Drosophila melanogaster
Source: Gene Ontology annotations
Aspect: cellular component
Evidence codes: IBA biological aspect of ancestor; IEA electronic annotation; ISS sequence or structural similarity; TAS traceable author statement

Genes annotated directly (6):
- eIF2alpha: part of, ISS PMID:11060303
- eIF2Balpha: part of, IBA; ISS PMID:11060303
- eIF2Bbeta: part of, IBA; IEA; ISS PMID:11060303
- eIF2Bdelta: part of, IBA; ISS PMID:11060303
- eIF2Bepsilon: part of, TAS PMID:11060303; IBA; ISS PMID:10908586
- eIF2Bgamma: part of, IBA; ISS PMID:10908586; ISS PMID:11060303

GO term: eukaryotic translation initiation factor 2B complex
A multisubunit guanine nucleotide exchange factor which catalyzes the exchange of GDP bound to initiation factor eIF2 for GTP, generating active eIF2-GTP. In humans, it is composed of five subunits, alpha, beta, delta, gamma and epsilon.
Identifier: GO:0005851
Synonyms: eIF-2B; eif2B
Parent terms: is a guanyl-nucleotide exchange factor complex; part of cytoplasm
